Chorea
Homo sapiens, Human Phenotype Ontology gene annotations

Chorea (Greek for 'dance') refers to widespread arrhythmic involuntary movements of a forcible, jerky and restless fashion. It is a random-appearing sequence of one or more discrete involuntary movements or movement fragments. Movements appear random because of variability in timing, duration or location. Each movement may have a distinct start and end. However, movements may be strung together and thus may appear to flow randomly from one muscle group to another. Chorea can involve the trunk, neck, face, tongue, and extremities.

Identifier: HP:0002072
Synonyms: Choreic movements; Choreiform movements
Parent terms: is a Involuntary movements
Child terms with annotated genes: Choreoathetosis (141)

Genes with this phenotype in their diseases (189):
- LRPPRC: Congenital lactic acidosis, Saguenay-Lac-Saint-Jean type (ORPHA:70472, frequent)
- KCNQ3: Self-limited infantile epilepsy (ORPHA:306, frequent)
- MT-TW: Mitochondrial DNA-associated Leigh syndrome (ORPHA:255210, frequent)
- ZNF142: neurodevelopmental disorder with impaired speech and hyperkinetic movements (OMIM:618425, 1/7)
- FOXG1: FOXG1 disorder (OMIM:613454)
- NAXD: NAD(P)HX dehydratase deficiency (OMIM:618321, 1/6)
- PDGFRB: basal ganglia calcification, idiopathic, 1 (OMIM:213600)
- CTLA4: Systemic lupus erythematosus (ORPHA:536, very rare)
- TBP: spinocerebellar ataxia type 17 (OMIM:607136, 3/5); Spinocerebellar ataxia type 17 (ORPHA:98759, frequent)
- PDE2A: intellectual developmental disorder with paroxysmal dyskinesia or seizures (OMIM:619150, 4/4)
- SCN2A: Self-limited infantile epilepsy (ORPHA:306, frequent); Alternating hemiplegia of childhood (ORPHA:2131, occasional)
- ARSA: Metachromatic leukodystrophy, adult form (ORPHA:309271, occasional); metachromatic leukodystrophy, juvenile form (OMIM:250100)
- FUS: Juvenile amyotrophic lateral sclerosis (ORPHA:300605, occasional)
- ATXN2 (ataxin 2): Spinocerebellar ataxia type 2 (ORPHA:98756, frequent)
- UGDH: developmental and epileptic encephalopathy, 84 (OMIM:618792)
- RNF216: cerebellar ataxia-hypogonadism syndrome (OMIM:212840, 3/12)
- HTT: Huntington disease (ORPHA:399, very frequent); Huntington disease (OMIM:143100); Juvenile Huntington disease (ORPHA:248111, frequent)
- AP2M1: intellectual developmental disorder 60 with seizures (OMIM:618587, 1/4)
- IRF5: Systemic lupus erythematosus (ORPHA:536, very rare)
- IGHG1: Systemic lupus erythematosus (ORPHA:536, very rare)
- HLA-DRB1: Systemic lupus erythematosus (ORPHA:536, very rare)
- JAZF1: Systemic lupus erythematosus (ORPHA:536, very rare)
- WSB2: Luo-Agrawal neurodevelopmental syndrome (OMIM:621552, 1/5)
- SLC6A8: X-linked creatine transporter deficiency (ORPHA:52503, frequent)
- ALS2: Juvenile amyotrophic lateral sclerosis (ORPHA:300605, occasional)
- KCNJ10: Paroxysmal kinesigenic dyskinesia (ORPHA:98809, very frequent)
- XPR1: basal ganglia calcification, idiopathic, 1 (OMIM:213600)
- SETX (senataxin): spinocerebellar ataxia, autosomal recessive, with axonal neuropathy 2 (OMIM:606002, 4/18)
- MT-ND2: Mitochondrial DNA-associated Leigh syndrome (ORPHA:255210, frequent)
- SORD: Juvenile amyotrophic lateral sclerosis (ORPHA:300605, occasional)
- CARS2: combined oxidative phosphorylation defect type 27 (OMIM:616672, 1/1)
- PRNP: Inherited Creutzfeldt-Jakob disease (ORPHA:282166, occasional); Huntington disease-like 1 (OMIM:603218); Huntington disease-like 1 (ORPHA:157941, very frequent)
- ATP1A3: Alternating hemiplegia of childhood (ORPHA:2131, occasional)
- CACNA1A: Alternating hemiplegia of childhood (ORPHA:2131, occasional)
- NIT1: brain small vessel disease 4 (OMIM:621313, 3/6)
- MT-TK: Mitochondrial DNA-associated Leigh syndrome (ORPHA:255210, frequent)
- PRRT2: Self-limited infantile epilepsy (ORPHA:306, frequent); Paroxysmal exertion-induced dyskinesia (ORPHA:98811, occasional); Paroxysmal non-kinesigenic dyskinesia (ORPHA:98810, frequent); 1 more
- FCGR3B: Systemic lupus erythematosus (ORPHA:536, very rare)
- DHX30: neurodevelopmental disorder with severe motor impairment and absent language (OMIM:617804, 2/12)
- PITX3: cataract 11 multiple types (OMIM:610623)
- KIF1C: Autosomal spastic paraplegia type 58 (ORPHA:397946, frequent)
- AARS1 (alanyl-tRNA synthetase 1): developmental and epileptic encephalopathy, 29 (OMIM:616339, 3/3)
- TSEN54: pontocerebellar hypoplasia type 2A (OMIM:277470, 31/34)
- GAMT: Guanidinoacetate methyltransferase deficiency (ORPHA:382, occasional)
- NKX2-1: hereditary progressive chorea without dementia (OMIM:118700, 4/4); Brain-lung-thyroid syndrome (ORPHA:209905, frequent)
- ACP5: Spondyloenchondrodysplasia (ORPHA:1855, occasional)
- JAM2: basal ganglia calcification, idiopathic, 1 (OMIM:213600)
- AFG3L2: optic atrophy 12 (OMIM:618977, 1/23)
- DPYSL5: Ritscher-Schinzel syndrome 4 (OMIM:619435, 1/8)
- MT-ND5: Mitochondrial DNA-associated Leigh syndrome (ORPHA:255210, frequent)
- CTDP1: congenital cataracts-facial dysmorphism-neuropathy syndrome (OMIM:604168); Congenital cataracts-facial dysmorphism-neuropathy syndrome (ORPHA:48431, occasional)
- TREM2: Nasu-Hakola disease (ORPHA:2770, frequent)
- BLK: Systemic lupus erythematosus (ORPHA:536, very rare)
- FBXO28: developmental and epileptic encephalopathy 100 (OMIM:619777, 1/9)
- PTPN22: Systemic lupus erythematosus (ORPHA:536, very rare)
- JPH3: Huntington disease-like 2 (ORPHA:98934, occasional); Huntington disease-like 2 (OMIM:606438, 1/1)
- RRP12 (ribosomal RNA processing 12 homolog): Idiopathic Basal Ganglia Calcification 11 (OMIM:621452, 1/5)
- WARS2: Infantile dystonia-parkinsonism (ORPHA:238455, frequent); parkinsonism-dystonia 3, childhood-onset (OMIM:619738, 3/7)
- GPR88: chorea, childhood-onset, with psychomotor retardation (OMIM:616939)
- PANK2: pantothenate kinase-associated neurodegeneration (OMIM:234200, 1/1); Atypical pantothenate kinase-associated neurodegeneration (ORPHA:216873, occasional)
- KIF5A: myoclonus, intractable, neonatal (OMIM:617235, 1/2)
- IREB2 (iron responsive element binding protein 2): neurodegeneration, early-onset, with choreoathetoid movements and microcytic anemia (OMIM:618451, 1/1)
- KIAA0319L: Systemic lupus erythematosus (ORPHA:536, very rare)
- CACNA2D2: cerebellar atrophy with seizures and variable developmental delay (OMIM:618501)
- PLA2G6: neurodegeneration with brain iron accumulation 2B (OMIM:610217)
- TNFAIP3: Systemic lupus erythematosus (ORPHA:536, very rare); autoinflammatory syndrome, familial, Behcet-like 1 (OMIM:616744, 1/11)
- ATXN7: spinocerebellar ataxia 7 (OMIM:164500)
- TSEN2: pontocerebellar hypoplasia type 2B (OMIM:612389, 1/1)
- C4B: Systemic lupus erythematosus (ORPHA:536, very rare)
- ATN1: dentatorubral-pallidoluysian atrophy (OMIM:125370, 24/51)
- SPG11: Juvenile amyotrophic lateral sclerosis (ORPHA:300605, occasional)
- CR2: Systemic lupus erythematosus (ORPHA:536, very rare)
- UBE2L3: Systemic lupus erythematosus (ORPHA:536, very rare)
- ETS1: Systemic lupus erythematosus (ORPHA:536, very rare)
- PTS: 6-pyruvoyl-tetrahydropterin synthase deficiency (ORPHA:13, occasional)
- CLCN4: CLCN4-related X-linked intellectual disability syndrome (ORPHA:485350, very rare)
- TRMT2B: Juvenile amyotrophic lateral sclerosis (ORPHA:300605, occasional)
- SLC19A3: biotin-responsive basal ganglia disease (OMIM:607483, 2/10)
- SLC2A3: Huntington disease (ORPHA:399, very frequent)
- ATP7A: Menkes disease (ORPHA:565, occasional)
- MT-ATP6: Mitochondrial DNA-associated Leigh syndrome (ORPHA:255210, frequent)
- SLC2A1: Paroxysmal exertion-induced dyskinesia (ORPHA:98811, occasional); Alternating hemiplegia of childhood (ORPHA:2131, occasional); Classic glucose transporter type 1 deficiency syndrome (ORPHA:71277, frequent)
- UBTF (upstream binding transcription factor): childhood-onset motor and cognitive regression syndrome with extrapyramidal movement disorder (OMIM:617672, 1/7); Childhood-onset motor and cognitive regression syndrome with extrapyramidal movement disorder (ORPHA:500180, occasional)
- TNIP1: Systemic lupus erythematosus (ORPHA:536, very rare)
- CHMP1A: pontocerebellar hypoplasia type 8 (OMIM:614961, 1/6)
- MT-ND1: Mitochondrial DNA-associated Leigh syndrome (ORPHA:255210, frequent)
- GABRA2 (gamma-aminobutyric acid type A receptor subunit alpha2): developmental and epileptic encephalopathy, 78 (OMIM:618557, 1/1)
- MYORG: basal ganglia calcification, idiopathic, 1 (OMIM:213600); basal ganglia calcification, idiopathic, 7, autosomal recessive (OMIM:618317, 1/12)
- RHOBTB2: developmental and epileptic encephalopathy, 64 (OMIM:618004, 2/10); Alternating hemiplegia of childhood (ORPHA:2131, occasional)
- TSEN34: pontocerebellar hypoplasia type 2C (OMIM:612390)
- GTPBP2: Jaberi-Elahi syndrome (OMIM:617988, 1/2)
- GNAO1: neurodevelopmental disorder with involuntary movements (OMIM:617493, 2/4); developmental and epileptic encephalopathy, 17 (OMIM:615473, 1/4)
- RNU2-2: developmental and epileptic encephalopathy 119 (OMIM:621304, 1/1)
- SEPSECS: pontocerebellar hypoplasia type 2D (OMIM:613811)
- MRE11: ataxia-telangiectasia-like disorder 1 (OMIM:604391); Ataxia-telangiectasia-like disorder (ORPHA:251347, frequent)
- MICU1: Proximal myopathy with extrapyramidal signs (ORPHA:401768, frequent); proximal myopathy with extrapyramidal signs (OMIM:615673, 10/15)
- KCNMA1: Generalized epilepsy-paroxysmal dyskinesia syndrome (ORPHA:79137, occasional)
- CP: aceruloplasminemia (OMIM:604290); Aceruloplasminemia (ORPHA:48818, frequent)
- MT-TL2: Alternating hemiplegia of childhood (ORPHA:2131, occasional)
- TNFSF4: Systemic lupus erythematosus (ORPHA:536, very rare)
- ATXN1: Spinocerebellar ataxia type 1 (ORPHA:98755, frequent); spinocerebellar ataxia type 1 (OMIM:164400)
- PDCD1: Systemic lupus erythematosus (ORPHA:536, very rare)
- TARDBP: Juvenile amyotrophic lateral sclerosis (ORPHA:300605, occasional)
- NPTX1: spinocerebellar ataxia 50 (OMIM:620158, 1/17)
- ATP1A2: Alternating hemiplegia of childhood (ORPHA:2131, occasional)
- GM2A: GM2 gangliosidosis, AB variant (ORPHA:309246, frequent); Tay-Sachs disease AB variant (OMIM:272750)
- FCGR2B: Systemic lupus erythematosus (ORPHA:536, very rare)
- NAA60: basal ganglia calcification, idiopathic, 9, autosomal recessive (OMIM:620786, 1/10); basal ganglia calcification, idiopathic, 1 (OMIM:213600)
- GRIA4: neurodevelopmental disorder with or without seizures and gait abnormalities (OMIM:617864, 1/5)
- CDKL5 (cyclin dependent kinase like 5): CDKL5-deficiency disorder (ORPHA:505652, occasional)
- VPS13A: Choreoacanthocytosis (ORPHA:2388, very frequent); VPS13A-related neurodegenerative disease (OMIM:200150, 2/2)
- PSAP: Metachromatic leukodystrophy, adult form (ORPHA:309271, occasional)
- HCFC1: methylmalonic acidemia with homocystinuria, type cblX (OMIM:309541, 1/14)
- FTL: neuroferritinopathy (OMIM:606159, 27/38); Neuroferritinopathy (ORPHA:157846, frequent)
- MT-TL1: Mitochondrial DNA-associated Leigh syndrome (ORPHA:255210, frequent)
- GLYCTK: D-glyceric aciduria (ORPHA:941, occasional)
- C4A: Systemic lupus erythematosus (ORPHA:536, very rare)
- OPA3: 3-methylglutaconic aciduria type 3 (OMIM:258501)
- IL10: Systemic lupus erythematosus (ORPHA:536, very rare)
- GNE: Juvenile amyotrophic lateral sclerosis (ORPHA:300605, occasional)
- SLC6A3: Infantile dystonia-parkinsonism (ORPHA:238455, frequent); classic dopamine transporter deficiency syndrome (OMIM:613135, 5/11)
- PXK: Systemic lupus erythematosus (ORPHA:536, very rare)
- SLC20A2: basal ganglia calcification, idiopathic, 1 (OMIM:213600)
- SLC32A1: developmental and epileptic encephalopathy 114 (OMIM:620774, 2/4)
- ATP7B: Wilson disease (ORPHA:905, frequent)
- TRAPPC11: autosomal recessive limb-girdle muscular dystrophy type R18 (OMIM:615356, 5/8); TRAPPC11-related limb-girdle muscular dystrophy R18 (ORPHA:369840, occasional); Intellectual disability-hyperkinetic movement-truncal ataxia syndrome (ORPHA:369847, frequent)
- ACAT2: acetyl-CoA acetyltransferase-2 deficiency (OMIM:614055)
- SLC1A3: Alternating hemiplegia of childhood (ORPHA:2131, occasional)
- SPTLC1: Juvenile amyotrophic lateral sclerosis (ORPHA:300605, occasional)
- SPTLC2 (serine palmitoyltransferase long chain base subunit 2): Juvenile amyotrophic lateral sclerosis (ORPHA:300605, occasional)
- ADA2 (adenosine deaminase 2): Sneddon syndrome (ORPHA:820, occasional)
- ITPR1: spinocerebellar ataxia type 15/16 (OMIM:606658, 2/5)
- VAMP2: neurodevelopmental disorder with hypotonia and autistic features with or without hyperkinetic movements (OMIM:618760, 2/5)
- ATP13A2: Juvenile amyotrophic lateral sclerosis (ORPHA:300605, occasional)
- FRRS1L: developmental and epileptic encephalopathy, 37 (OMIM:616981, 8/8)
- PDGFB: basal ganglia calcification, idiopathic, 5 (OMIM:615483, 2/31); basal ganglia calcification, idiopathic, 1 (OMIM:213600)
- CACNA2D1: developmental and epileptic encephalopathy 110 (OMIM:620149, 2/2)
- STUB1: spinocerebellar ataxia 48 (OMIM:618093, 4/8)
- MECP2: Systemic lupus erythematosus (ORPHA:536, very rare); intellectual developmental disorder, X-linked, syndromic, Lubs type (OMIM:300260, 8/9)
- KCNN2: neurodevelopmental disorder with or without variable movement or behavioral abnormalities (OMIM:619725, 1/10)
- ERLIN1: Juvenile amyotrophic lateral sclerosis (ORPHA:300605, occasional)
- SIGMAR1: Juvenile amyotrophic lateral sclerosis (ORPHA:300605, occasional)
- FXN: Friedreich ataxia (ORPHA:95, very rare)
- MT-ND3: Mitochondrial DNA-associated Leigh syndrome (ORPHA:255210, frequent)
- TREX1: Systemic lupus erythematosus (ORPHA:536, very rare)
- SCN1A (sodium voltage-gated channel alpha subunit 1): developmental and epileptic encephalopathy 6B (OMIM:619317, 1/9)
- ADCY5: dyskinesia with orofacial involvement, autosomal dominant (OMIM:606703, 2/2); Familial dyskinesia and facial myokymia (ORPHA:324588, frequent)
- KCNQ2: Self-limited infantile epilepsy (ORPHA:306, frequent)
- MT-ND4 (mitochondrially encoded NADH dehydrogenase 4): Mitochondrial DNA-associated Leigh syndrome (ORPHA:255210, frequent)
- MT-ND6: Mitochondrial DNA-associated Leigh syndrome (ORPHA:255210, frequent)
- SYNE1: Juvenile amyotrophic lateral sclerosis (ORPHA:300605, occasional)
- MT-TV: Mitochondrial DNA-associated Leigh syndrome (ORPHA:255210, frequent)
- STAT4: Systemic lupus erythematosus (ORPHA:536, very rare)
- GRIA2: neurodevelopmental disorder with language impairment and behavioral abnormalities (OMIM:618917, 1/22)
- DYSF: Dysferlin-related limb-girdle muscular dystrophy R2 (ORPHA:268, very rare)
- TAF1: X-linked dystonia-parkinsonism (ORPHA:53351, frequent); X-linked dystonia-parkinsonism (OMIM:314250)
- TTI1: neurodevelopmental disorder with microcephaly and movement abnormalities (OMIM:620445, 6/22)
- NGLY1: Alacrimia-choreoathetosis-liver dysfunction syndrome (ORPHA:404454, occasional); congenital disorder of deglycosylation 1 (OMIM:615273)
- BANK1 (B cell scaffold protein with ankyrin repeats 1): Systemic lupus erythematosus (ORPHA:536, very rare)
- MMUT: Vitamin B12-unresponsive methylmalonic acidemia type mut0 (ORPHA:289916, occasional)
- MECR: MEPAN syndrome (ORPHA:508093, occasional); dystonia, childhood-onset, with optic atrophy and basal ganglia abnormalities (OMIM:617282, 2/7)
- SPOP: Nabais Sa-de Vries Syndrome, Type 2 (OMIM:618829, 1/5)
- PNKD: Paroxysmal non-kinesigenic dyskinesia (ORPHA:98810, frequent)
- MRM2: mitochondrial DNA depletion syndrome 17 (OMIM:618567, 1/1)
- SCN8A: Self-limited infantile epilepsy (ORPHA:306, frequent)
- PDE10A: Infantile-onset generalized dyskinesia with orofacial involvement (ORPHA:494526, frequent); striatal degeneration, autosomal dominant 2 (OMIM:616922); infantile-onset generalized dyskinesia with orofacial involvement (OMIM:616921); 1 more
- NUP54: dystonia 37, early-onset, with striatal lesions (OMIM:620427, 1/1)
- GRIN1: neurodevelopmental disorder with or without hyperkinetic movements and seizures, autosomal dominant (OMIM:614254, 3/4)
- DNASE1: Systemic lupus erythematosus (ORPHA:536, very rare)
- CIC (capicua transcriptional repressor): intellectual developmental disorder, autosomal dominant 45 (OMIM:617600, 1/5)
- SYT1: Infantile hypotonia-oculomotor anomalies-hyperkinetic movements-developmental delay syndrome (ORPHA:522077, occasional)
- GCDH (glutaryl-CoA dehydrogenase): Glutaryl-CoA dehydrogenase deficiency (ORPHA:25, occasional)
- IRAK1: Systemic lupus erythematosus (ORPHA:536, very rare)
- SLC4A10: neurodevelopmental disorder with hypotonia and characteristic brain abnormalities (OMIM:620746, 1/11)
- ATP5MK: mitochondrial complex 5 (ATP synthase) deficiency, nuclear type 6 (OMIM:618683, 2/4)
- TLR7: Systemic lupus erythematosus (ORPHA:536, very rare); systemic lupus erythematosus 17 (OMIM:301080, 1/3)
- FLVCR1: neurodevelopmental disorder with microcephaly, absent speech, and hypotonia (OMIM:621060, 1/1)
- VPS4A: cerebellar hypoplasia-intellectual disability-congenital microcephaly-dystonia-anemia-growth retardation syndrome (OMIM:619273, 1/5)
- UBQLN2: Juvenile amyotrophic lateral sclerosis (ORPHA:300605, occasional)
- KCNA1 (potassium voltage-gated channel subfamily A member 1): Paroxysmal kinesigenic dyskinesia (ORPHA:98809, very frequent)
- IARS2: Leigh syndrome (ORPHA:506, occasional)
- PSMC1 (proteasome 26S subunit, ATPase 1): neurodevelopmental disorder with poor growth, spastic tetraplegia, and hearing loss (OMIM:620071, 2/2)
- TYROBP: Nasu-Hakola disease (ORPHA:2770, frequent)
- GRIN2B: intellectual developmental disorder, autosomal dominant 6, with or without seizures (OMIM:613970); developmental and epileptic encephalopathy, 27 (OMIM:616139)
- XK: XK-related neurodegenerative disease (OMIM:300842, 18/19)
- SPP1: Systemic lupus erythematosus (ORPHA:536, very rare)
- APTX: ataxia, early-onset, with oculomotor apraxia and hypoalbuminemia (OMIM:208920, 11/14)
- SHQ1: neurodevelopmental disorder with dystonia and seizures (OMIM:619922, 2/2)
- ITGAM: Systemic lupus erythematosus (ORPHA:536, very rare)

Genes in whose patients this phenotype was looked for and not seen (1):
- BORCS8 (BLOC-1 related complex subunit 8): neurodegeneration, infantile-onset, with optic atrophy and brain abnormalities (OMIM:620987, 0/3)

Further genes annotated to more specific terms (86):
- EIF2AK2 (eukaryotic translation initiation factor 2 alpha kinase 2)
- GABRG2 (gamma-aminobutyric acid type A receptor subunit gamma2)
- SLC25A22 (solute carrier family 25 member 22)
- TMEM151A (transmembrane protein 151A)
- TRIM8 (tripartite motif containing 8)
- LONP1 (lon peptidase 1, mitochondrial)
- POU3F3 (POU class 3 homeobox 3)
- CLPB (ClpB family mitochondrial disaggregase)
- CACNA1E (calcium voltage-gated channel subunit alpha1 E)
- INPP4A (inositol polyphosphate-4-phosphatase type I A)
- TNR (tenascin R)
- TIMM50 (translocase of inner mitochondrial membrane 50)
- ABAT (4-aminobutyrate aminotransferase)
- TSEN15 (tRNA splicing endonuclease subunit 15)
- PIK3R5 (phosphoinositide-3-kinase regulatory subunit 5)
- SLC16A2 (solute carrier family 16 member 2)
- HPRT1 (hypoxanthine phosphoribosyltransferase 1)
- PNPT1 (polyribonucleotide nucleotidyltransferase 1)
- NDUFA9 (NADH:ubiquinone oxidoreductase subunit A9)
- POLG (DNA polymerase gamma, catalytic subunit)
- SUOX (sulfite oxidase)
- FBXL4 (F-box and leucine rich repeat protein 4)
- XPA (XPA, DNA damage recognition and repair factor)
- SLC25A42 (solute carrier family 25 member 42)
- TRPM3 (transient receptor potential cation channel subfamily M member 3)
- NUP62 (nucleoporin 62)
- IRF2BPL (interferon regulatory factor 2 binding protein like)
- ERCC6 (ERCC excision repair 6, chromatin remodeling factor)
- CACNA1B (calcium voltage-gated channel subunit alpha1 B)
- GUF1 (GTP binding elongation factor GUF1)
- MICOS13 (mitochondrial contact site and cristae organizing system subunit 13)
- PIGP (phosphatidylinositol glycan anchor biosynthesis class P)
- MRPS34 (mitochondrial ribosomal protein S34)
- ERCC2 (ERCC excision repair 2, TFIIH core complex helicase subunit)
- ELP2 (elongator acetyltransferase complex subunit 2)
- DDC (dopa decarboxylase)
- PIGN (phosphatidylinositol glycan anchor biosynthesis class N)
- PNKP (polynucleotide kinase 3'-phosphatase)
- UBR5 (ubiquitin protein ligase E3 component n-recognin 5)
- TMEM106B (transmembrane protein 106B)
- ARX (aristaless related homeobox)
- SH2B1 (SH2B adaptor protein 1)
- DCAF17 (DDB1 and CUL4 associated factor 17)
- NDUFAF5 (NADH:ubiquinone oxidoreductase complex assembly factor 5)
- SIK1 (salt inducible kinase 1)
- TOE1 (target of EGR1, exonuclease)
- MED23 (mediator complex subunit 23)
- SPTBN4 (spectrin beta, non-erythrocytic 4)
- QDPR (quinoid dihydropteridine reductase)
- LGI1 (leucine rich glioma inactivated 1)
- GRM7 (glutamate metabotropic receptor 7)
- GNAS (GNAS complex locus)
- PLP1 (proteolipid protein 1)
- SLC30A9 (solute carrier family 30 member 9)
- NDUFA1 (NADH:ubiquinone oxidoreductase subunit A1)
- SCN1B (sodium voltage-gated channel beta subunit 1)
- GTF3C3 (general transcription factor IIIC subunit 3)
- GJC2 (gap junction protein gamma 2)
- ADAR (adenosine deaminase RNA specific)
- NEUROD2 (neuronal differentiation 2)
- GCH1 (GTP cyclohydrolase 1)
- SLC13A5 (solute carrier family 13 member 5)
- COX20 (cytochrome c oxidase assembly factor COX20)
- NDUFA13 (NADH:ubiquinone oxidoreductase subunit A13)
- CASK (calcium/calmodulin dependent serine protein kinase)
- TUBB4A (tubulin beta 4A class IVa)
- CERS1 (ceramide synthase 1)
- CHKA (choline kinase alpha)
- RNU4-2 (RNA, U4 small nuclear 2)
- ATM (ATM serine/threonine kinase)
- SPR (sepiapterin reductase)
- NADK2 (NAD kinase 2, mitochondrial)
- SUCLG1 (succinate-CoA ligase GDP/ADP-forming subunit alpha)
- ST3GAL5 (ST3 beta-galactoside alpha-2,3-sialyltransferase 5)
- CMPK2 (cytidine/uridine monophosphate kinase 2)
- DMXL2 (Dmx like 2)
- STXBP1 (syntaxin binding protein 1)
- GRIK2 (glutamate ionotropic receptor kainate type subunit 2)
- DLAT (dihydrolipoamide S-acetyltransferase)
- ABHD16A (abhydrolase domain containing 16A, phospholipase)
- HSD17B10 (hydroxysteroid 17-beta dehydrogenase 10)
- AP1S2 (adaptor related protein complex 1 subunit sigma 2)
- PIGQ (phosphatidylinositol glycan anchor biosynthesis class Q)
- HSPD1 (heat shock protein family D (Hsp60) member 1)
- PDHA1 (pyruvate dehydrogenase E1 subunit alpha 1)
- ATG7 (autophagy related 7)
